Organism: Homo sapiens
Source: Gene Ontology annotations
Aspect: biological process
Evidence codes: IC inferred by curator; IMP mutant phenotype; ISS sequence or structural similarity

Genes annotated directly (3):
- ACHE (acetylcholinesterase (Yt blood group)): involved in, IC PMID:1517212
- COLQ (collagen like tail subunit of asymmetric acetylcholinesterase): involved in, IMP PMID:9689136
- HSPG2 (heparan sulfate proteoglycan 2): involved in, ISS

GO term: negative regulation of synaptic transmission, cholinergic
Any process that stops, prevents, or reduces the frequency, rate or extent of cholinergic synaptic transmission, the process of communication from a neuron to another neuron across a synapse using the neurotransmitter acetylcholine.
Identifier: GO:0032223
Synonyms: down regulation of synaptic transmission, cholinergic; down-regulation of synaptic transmission, cholinergic; downregulation of synaptic transmission, cholinergic
Parent terms: is a regulation of synaptic transmission, cholinergic; is a negative regulation of synaptic transmission
Regulates: negatively regulates synaptic transmission, cholinergic
